Structure: lamina anlage glial cell
Species: Drosophila melanogaster
Database: Alliance of Genome Resources curated wild-type expression
Description: Any glial cell (FBbt:00005144) that is part of some lamina anlage (FBbt:00001939).
Identifier: FBbt:00005720
Parent terms: is a CNS glial cell; is a embryonic/larval lateral glial cell; part of lamina anlage

Genes expressed here (5):
- pnt (pointed): (third instar larval stage, immunohistochemistry) PMID:20724446
- repo (reversed polarity): (third instar larval stage, immunohistochemistry) PMID:15525663
- gcm (glial cells missing): (third instar larval stage, in situ reporter) PMID:16242405
- bdl (borderless): (third instar larval stage, immunohistochemistry) PMID:27131624
- Ntan1 (N-terminal amidohydrolase 1): (third instar larval stage, in situ reporter) PMID:27131624
